# LINC01014

Organism: Homo sapiens
Source: Enrichr library lncHUB lncRNA Co-Expression
Set type: genes whose expression correlates most with the named gene across public RNA-seq samples
Resource: https://amp.pharm.mssm.edu/lnchub/

Genes (100):
C6orf118, MORN5, SPA17, CFAP52, CSN3, EFHB, TEKT4, DYNLRB2, CFAP43, CIMIP1, CFAP141, KCNK16, FAM216B, SPEF1, VWA7, AKAP14, CFAP184, DRC7, CIBAR2, CFAP97D2, SMIM32, DRC2, CFAP57, CDHR3, CNGA4,
CFAP206, SPAG8, ERLN, CFAP161, DRC1, KCNMB3, APOBEC4, RSPH4A, FOXJ1, CFAP126, ENO4, ABCC8, TUBA4B, RSPH1, TMEM232, DNAH9, CFAP65, CFAP77, NME5, DYDC2, LRRC43, GPR148, CATSPERD, CCDC40, CFAP144,
CFAP107, LOC102723475, CDHR4, AK7, CAPSL, ARMC3, CIMIP6, PIK3CA, STOML3, PIERCE1, DNAAF8, TEKT1, TPPP3, DNAI1, MORN2, CFAP53, SNTN, WDR38, DNAAF6, RIBC1, C11orf97, LRRC46, CFAP299, ODAD4, SAXO2,
OSCP1, CATIP, ZMYND10, GPR119, LRRC18, ANKRD66, CFAP276, TOGARAM2, MDH1B, DRC3, ROPN1L, KCNMB2, LRRC71, PPIL6, CFAP90, CFAP45, CIMAP3, SPMIP6, FAM81B, TEKT2, CFAP99, DNAI4, LRRC23, GAS2L2, MAP3K19
